# Astrocytes, Pineal gland

Organism: Rattus norvegicus
Source: singleCellBase
Tissue: Pineal gland

Markers, PMID 30347410 (3):
- Aldh1a1 (aldehyde dehydrogenase 1 family, member A1)
- S100b (S100 calcium binding protein B)
- Tnfrsf21 (TNF receptor superfamily member 21)

Papers: Single-cell RNA sequencing of the mammalian pineal gland identifies two pinealocyte subtypes and cell type-specific daily patterns of gene expression
